Organism: Gallus gallus
Source: Gene Ontology annotations
Aspect: cellular component
Evidence codes: IEA electronic annotation

Genes annotated directly (2):
- IL6ST (interleukin 6 signal transducer): part of, IEA
- CNTFR: part of, IEA

GO term: humanin receptor complex
A protein complex that acts as a receptor for the neuroprotective peptide humanin (HN). In humans the receptor complex is a trimer composed of CNTFR, IL6ST and IL27RA. HN binding to IL27RA and CNTFR induces oligomerization of the three subunits.
Identifier: GO:7770013
Synonyms: HN receptor complex
Parent terms: is a plasma membrane signaling receptor complex
